Factor: Hexim1 (hexamethylene bis-acetamide inducible 1)
Species: Mus musculus
Database: ChIP-Atlas target genes
Method: ChIP-seq peaks within 5 kb of the transcription start site, averaged over public experiments; at most 1,000 genes are listed

Genes ranked by mean peak score (1000):
Brox Aida Cldn34d Tcstv3 Memo1 Abhd6 Tmem125 Sfi1 Srsf2 Mfsd11 Dynlt2a2 Dynlt2a3 Ermardl2 Smarca5 Tcte3 Ermardl1 Fus H3c6 Il31ra Rps20 Zfp866 H3f3b Fam53c Ermard Srsf7
Atp6v0c Zc3h18 Ranbp2 H2bc24 H2bc23 H2ac24 H2ac23 Nol7 Hjurp A730008H23Rik Knl1 Zfp978 Cfap97 Birc2 Polg2 Errfi1 Anapc10 Abce1 Rnf14 Coq9 Ciapin1 Sspn Zfp119b Mtf2 Serinc1
H3c3 H2bc3 Sdha Ccdc127 Urgcp Rsph3a Nae1 Ca7 Zfp959 Puf60 Rfwd3 Nabp1 Duxf4 Dux Zfp963 Clcn3 Kpna1 Commd10 Romo1 Nfs1 Clcn4 Ndel1 Calm1 Chd2 Atp5mc2
Prmt7 Ctnna3 Zfp869 Zfp1 P4ha1 Ints13 Fgfr1op2 Ccdc62 Zdhhc1 Nup214 Ap1m1 Washc4 Adnp Pygo2 Cyp20a1 Larp4 Get1 Sec61a2 Nup50 Sesn1 Glg1 Glce Asah1 Hsp90aa1 Atf4
Smarcc2 Rab3gap2 Bbs2 Dync2i2 Epc1 Ckap2 Smarcb1 Spg7 H3c11 H2bc22 H2ac22 3110040N11Rik Tubgcp3 Nubp1 Eloa Rbm33 Napepld Slc25a3 Pcif1 Ascc1 Anapc16 Hspa5 H3c13 H2bc18 Srp9
Cox18 Ppil4 Fth1 Arhgap35 Dennd6b Tusc3 Pbx4 Amdhd2 Metap1d Vamp9 Lcmt2 Kansl1 Dynlt1a Mapda Csrnp2 Vps33a Eci1 Drc8 Ppa1 Dpy30 H4c17 Golga1 Mcph1 Gm13287 Gm13285
Sae1 Ndufs7 Snx14 Cutc Cox15 Rnf8 Pttg1ip Mknk2 Hint3 Fancl Serp1 Eif2a Tbc1d9 Setd5 Gins4 Fignl1 Shprh Gm13290 Gm13289 Erdr1x Dnajb1 Chrac1 Lipt2 Sgo1 Ddx5
Cep95 Taf4 Ptpn2 Psap Hnrnpm Fam53a Tmem123 Eef1a1 Mthfd2 H3c15 H3c14 H2ac19 H2ac18 Spg11 Sacm1l Mrpl45 Lig4 Abhd13 Tsg101 Trmo Taf9 Saraf Rad17 Nup93 Gnpat
Ak6 Fsaf1 Pacc1 Dnaja1 Tex30 H4c8 H3c8 H2ac10 Mars2 Junb Ubr4 Fcgr3 Ccdc138 Swap70 Pkd1 Paip2 Zfp119a Rpl27 Sgf29 Rrn3 G3bp2 Uspl1 Sde2 Ilf2 Hmgxb3
Or10q12 Slbp Fubp1 Dnajb4 Cherp Fam174c Cirbp Ndrg3 Fbxo31 Dync1li2 Wdr43 Mrpl39 Immt Exoc6b Ankrd37 Rbm18 Mrrf G3bp1 Zfp62 Snx5 Mgme1 Ddx39a Naa60 Gtf2b Casp8ap2
Zfp961 Slc26a2 Zfyve16 Zfp433 Tmem79 Smg5 Slc18a1 Gm32687 Atp6v1b2 Ostm1 Ddhd2 Mmaa Gtpbp4 Golga7b Gm1979 Erlin2 Cse1l Tuba1b Rabif Poldip3 U2af1 Slc25a32 Sdf4 Prdx1 Pfn4
H4c18 Dcaf13 B3galt6 Ccser2 Rab33b Dynll1 Calm2 Znfx1 Dr1 9430015G10Rik Tmem68 Tgs1 Ptpa Mterf1a Ercc5 Crat Pmf1 Hgsnat Vamp3 Snrpd3 Nob1 Gucd1 Gtf2h3 Eif2b1 Dnajb12
Tsga10 Tob1 Sugp2 Sp1 Dusp1 Armc6 Klf1 Gmnn Zfp74 Ttll12 Slc5a6 Gm10406 Erc1 Atraid Amacr Tab1 Saysd1 Stxbp3 Exosc6 Zfp90 Snapin Wdhd1 Trap1 Synj1 Socs4
Pole4 Eri1 Scg3 Esyt2 Ercc6 Zfp882 Smyd4 Rpa1 Hps3 Tent4b Klhl9 Rrs1 Prnp Prn Atad2b Adhfe1 Wbp4 Ulk2 Rsrp1 Elf1 Mapkapk5 Ublcp1 Tubb4b Sod1 Dut
Anapc5 Thoc1 Senp5 Dgcr8 Asmt Utp18 Sbp Pdia3 Mbtd1 Kpnb1 Catsper2 Birc6 Ankrd13c Zfp692 Vti1b H1f2 Pllp Kidins220 Gmcl1 Zfp672 Pts H3c7 H2bc9 Ubqln1 Slc16a1
Myh10 Ubxn4 Nucleolin Hspa9 Arih1 Ap1g1 Aasdh Zfp617 Rpl30 Rapgef6 Pms1 Peli1 Ormdl1 Speer4a3 Gcsh Map2k2 Gtf3c3 Focad Ubxn8 H4f16 H2aj Calhm6 4921524J17Rik Trim23 Trappc13
Smim8 Slc7a2 Shld3 Lrrn4 Itfg2 Hnrnpa2b1 H3c4 H2bc8 H2bc7 H2ac8 H2ac7 H2-DMa Cbx3 Brd2 Actr2 Dtd2 Mpv17l Faf1 Miso1 Angptl6 Prepl H13 Ccdc125 Camkmt Adpgk
Usf1 Kansl3 Hes7 Gpx1 Fer1l5 Zar1l Sgk1 Phospho2 Mat2a Inpp5k Crtc1 Cfap20 Cfap210 Brca2 Tmem181a Ctnnd1 Btbd18 Borcs5 Bnip2 Iba57 Fam219b B230219D22Rik Zbtb21 Prpf3 Marchf8
Hnrnph1 H2bc12 H2ac12 Gm2a Fcho2 Cyb5b Clcc1 Ndufc1 H4c2 H3c2 H2ac4 Cox16 Cldn34c4 Sft2d3 Rabgap1l Fa2h Elmod2 H2bc4 H2ac6 Fam227b Dtwd1 Cpt1b Chkb Vdac2 Ube2i
Slc9d1 Rab8a Pura Prmt5 Derl1 Dcun1d2 Sprtn Setdb2 Rpl5 Gm45935 Fkbp3 Fancm Fam185a Exoc8 Dpy19l4 Ccnyl1 Ccdc146 Cab39l Rtkn2 Mon2 Map3k2 Ddx10 Zhx1 Ttc32 Tmem170
Tm9sf2 Stk31 Rplp0 Pdcd5 Cmc2 Cenpn Washc5 Vapa Ubac2 Polr1f Sec62 Rad50 Nsmce2 Kdsr H2bc21 H2ac21 H2ac20 Fbxw7 Fasn Erlec1 Ccdc88a Asb3 Arpc1a Aatf Ufsp2
Snrnp48 Csnk2a1 A830018L16Rik Cfap96 Zmym6 Nrbp1 Gm2237 Dhx16 Cep126 Actb Gm51573 Wdr12 Tmem175 Nanp Gak Carf Arhgef7 Wwox Lmbr1l Edem2 Castor2 Wdr47 Mrtfb Hdhd2 Aldh3a2
Txnl4a Trim41 Tmem70 Sel1l Ran Naxd Naa12 Gm13288 Upf3a Naaa Mapk1ip1l Hacd3 Chgb Spdye4b Rbak Mrpl15 Ifrd1 Got2 Usp8 Tcf25 Map2k7 Cog2 Ncoa4 Fbxo46 Meiosin
6430548M08Rik Snrnp70 Rbfox2 Phkb Lss Itfg1 Eef1akmt2 Dynlt1b Dcp1a Ubxn7 Cox5a Wdr45b Ubc Phlda3 Nxf1 Herpud1 Ezh2 Epc2 Cplane1 Commd1 Arsb Rhot1 Ahcy Serinc3 Nprl3
Mthfs H4c11 Gdf15 Specc1 Samhd1 Rraga Ogfod3 Nek9 Hexd Hdhd5 Zbtb8os Taok2 Rpl3 Rbbp4 Gmfb 1700066M21Rik Yae1d1 Vmn1r2 Uvssa Lrrc20 Kif3a Fxr2 Mrgbp Ipmk Insig1
H2-Q9 H2-Q7 Cisd1 Cdc42 Tmbim4 Pdlim7 Npl Nnt Nfat5 Mrps35 Fam76a Chlsn Zmynd12 Zfp212 Tex10 Ppcs Pcmt1 Pcbp2 Lats1 Grk5 Gle1 Drg1 Dele1 Cox20 Ube2z
Tnrc6c Tfg Rnf185 Pigx Gm3500 Clk4 Cep19 Ccdc34 BC049762 Apold1 Abhd18 Aacs 9130401M01Rik Utp14b Sowahc Septin10 Rragd Rce1 Raf1 Nfyc Nek2 Lsm1 Hexa Cebpg Cdkl2
Bag4 Appbp2 Angel2 Amotl2 Agpat2 Acsl3 Xylb Wdr70 Tmem97 Psmd9 Psmd7 Mfn2 Hsf1 Gm5617 Bop1 Pstk Npm1 Mageb3 H3c10 H2bc14 Ctdspl2 Aspscr1 Zfp821 Usp36 Smpd3
Slc25a4 Ist1 Ccnl1 Vps37a Rufy1 Ropn1l Mgat1 Mak Fbxo8 Eif2b3 Dusp12 Cpsf1 Cnot8 Cnot7 Cep44 Abraxas1 Tsen15 Thumpd1 Stag1 Slc9a1 Slc25a46 Orc2 Map1a Gatm Flywch1
Esco1 Macf1 Pierce2 Ccpg1 Arf2 Zfp367 Stt3a Slc12a4 Rpl11 Ptdss1 Ppp2ca Mterf3 Mrpl40 Hira Fdxr Cops7a Cers6 Timm23 Sgk3 Rab5b Pigh Parg Nsfl1c Fam98a Atg7
Vps4a Srp54c Srp54b Rpe Pibf1 Mmp11 Isca1 Gfod2 Dlc1 Dis3 Dars1 Chchd10 Brms1 BC031181 B4gat1 Uso1 Taf3 Septin7 Mbd3 Kin Inpp4a H4c12 H2bc15 H2ac15 H1f5
Enpp1 Cox7a2 Cep192 Ccn2 Atp5f1c Wdr90 Supv3l1 Pou2f1 Pofut2 Mtmr2 Msmo1 Golga7 E2f7 Depdc1b Bzw1 Zc3h15 Vps13d Pitpnb Pigg Nop58 Heatr3 Txndc11 Rcbtb1 Pdf Herc4
H4c9 H2bc13 H2bc11 H2ac13 H2ac11 Gm13279 Gm13278 Gm13275 Ddx55 Cdc42bpb Parp16 Gorasp2 AW549877 Thumpd3 Sltm Slc25a28 Rab40c Kansl2 Hdac2 Gne Fam177a2 Fam177a Dnajc27 Crkl Vps13b
Uba2 Tmem231 Tmco1 Srr Smg6 Rpn2 Nbeal1 Mroh8 Mboat2 Fbxw2 AU041133 Sptan1 Ntsr2 Nek1 Ndufb7 H2ax Elavl4 Ccdc126 Adck5 Trmt11 Trim44 Tmem184c Sertad2 H4c1 H3c1
H1f1 Faim Cd164 Zswim8 Wdr4 Vcpkmt Usp37 Upf1 Tmem183a Tex14 Sos1 Rfc4 Rbm6 Palld Msh2 Cnot9 Chchd1 Ccnb2 Zcchc7 Vps13a Usp53 Rad21 Psmg2 Nefh Matr3
Lbr Cep76 Cc2d1a Ap1b1 Brme1 Slc41a2 Rnaseh1 Mrpl44 Mapre2 Lgals8 Ipo9 Id1 Dpp8 Btbd8 Akap13 Zfp637 Trim37 Tia1 Nufip2 Nck1 Mettl22 Frg2f1 Foxj3 Coa6 Cbr4
Bud13 Zfp280d Tmx1 Spcs1 Slc39a7 Rxrb Rtbdn Rft1 Ptpn4 Pnpla7 Pkmyt1 Phtf1 Nt5c3b Nol8 Mrpl41 Me2 Klhl10 Hsd17b8 Glt8d1 Ermp1 Cenpp Aurkaip1 Tymp Tmed9 Setd4
Sdc4 Sco2 Rlf Eif1 Dync1i2 Ddx59 Cmss1 Yju2b Cbr1 Ttc14 Tmem39b Tango6 Snx6 Pde7a Ndufa6 Mapk1 Luc7l Atl3 Wdr31 Unc13b Slc30a9 Safb2 Safb Rnaseh2b Prmt9
Phrf1 Map4 Hmox1 Gpr19 Chmp3 Arl8b Abl2 Rrm2b Rnf130 Pls1 Ipo13 Extl3 E4f1 Cnot1 Apbb2 Ypel5 Xrcc2 Ttc3 Tgfbrap1 Tbc1d10a Slc25a30 Sepsecs Rhbdd3 Ptpra Pip4p1
Pigp Nup133 Mpzl1 Katnal1 Ewsr1 Eps15l1 Diaph1 Cotl1 Coq3 Ap1s1 Ankef1 AI597479 Zfp709 Tatdn3 Sar1a Rps12 Rab6a Prdx6 Nsl1 Gm3264 Gemin4 Eif3a Dhodh Dbil5 Chd8
